positive regulation of ERK1 and ERK2 cascade
Macaca mulatta, Gene Ontology annotations

Any process that activates or increases the frequency, rate or extent of signal transduction mediated by the ERK1 and ERK2 cascade.

Identifier: GO:0070374
Synonyms: positive regulation of ERK1 and ERK2 signaling pathway; positive regulation of ERK1 and ERK2 signalling pathway; positive regulation of ERK1/2 cascade; up regulation of ERK1 and ERK2 cascade; up-regulation of ERK1 and ERK2 cascade; upregulation of ERK1 and ERK2 cascade
Parent terms: is a positive regulation of MAPK cascade; is a regulation of ERK1 and ERK2 cascade
Regulates: positively regulates ERK1 and ERK2 cascade
Aspect: biological process
Evidence codes: IBA biological aspect of ancestor; IEA electronic annotation; ISS sequence or structural similarity

Genes annotated directly (8):
- F2RL1 (F2R like trypsin receptor 1): involved in, IBA; IEA; ISS
- PDE8A (phosphodiesterase 8A): involved in, IEA; IBA
- DSTYK (dual serine/threonine and tyrosine protein kinase): involved in, IBA; IEA; ISS
- OPRM1 (opioid receptor mu 1): involved in, ISS
- CCL3 (chemokine (C-C motif) ligand 3): involved in, ISS
- PTPN11 (protein tyrosine phosphatase non-receptor type 11): involved in, IEA; IBA
- TREM2 (triggering receptor expressed on myeloid cells 2): involved in, IEA; IBA
- GPER1 (G protein-coupled estrogen receptor 1): involved in, IBA; IEA; ISS

Genes annotated directly: involved in, IEA (98):
A0A1D5QE29 ACKR3 AGER AIFM3 ALOX15 ANGPT1 APOE APP ARHGAP8 BMP2 BMPER BRAF CALCR CARD9 CCL19 CCL21 CCN2 CCR1 CD36 CHRNA7 CRKL CSF1R CXCL17 DNAJC27 ERBB4
FERMT2 FFAR4 FGB FGF1 FGF19 FGF21 FGF23 FGF4 FGFR3 FGG FLT4 FPR2 FSHR GAREM1 GCG GCNT2 GLIPR2 GPR183 GPR55 HAND2 HAVCR2 HRAS HTR2A HTR2B HTR2C
ICAM1 IGF1 IL1B IL26 KDR MAP2K1 MAP3K12 MAPK3 MFHAS1 MOS NECAB2 NODAL NOTCH1 NOTCH2 NOX4 NPS NRG1 NTRK1 OR2AT4 P2RY6 PDGFRA PDGFRB PHB1 PHB2 PLA2G2A
PLA2G5 PRKCZ PRKD2 PRXL2C PTK2B PTPN22 PTPRC PYCARD RAMP3 RAPGEF2 SCIMP SEMA7A SERPINF2 SLAMF1 SPRY2 SRC TEK TGFB1 TIRAP TNFRSF11A TNFSF11 TRPV4 ZNF346

Genes annotated directly: involved in, IBA; IEA (11):
- PDGFA (platelet derived growth factor subunit A)
- ALKAL2 (ALK and LTK ligand 2)
- A0A5F7ZV16
- ARRB1 (arrestin beta 1)
- THPO (thrombopoietin)
- ARRB2 (arrestin beta 2)
- ALKAL1 (ALK and LTK ligand 1)
- CD44 (CD44 molecule)
- PDGFB (platelet derived growth factor subunit B)
- MT3 (metallothionein 3)
- CD74 (CD74 molecule)

Genes annotated directly: involved in, IEA; ISS (6):
- C5AR1 (complement C5a receptor 1)
- CHI3L1 (chitinase 3 like 1)
- ADRB3 (adrenoceptor beta 3)
- NPSR1 (neuropeptide S receptor 1)
- EGFR (epidermal growth factor receptor)
- F2R (coagulation factor II thrombin receptor)

Genes annotated directly: involved in, IBA (6):
- AGGF1 (angiogenic factor with G-patch and FHA domains 1)
- DENND2B (DENN domain containing 2B)
- DUSP15 (dual specificity phosphatase 15)
- NDRG4 (NDRG family member 4)
- PDGFC (platelet derived growth factor C)
- PDGFD (platelet derived growth factor D)
